# polar body extrusion defective early emb WBPhenotype:0000777

Organism: Caenorhabditis elegans
Source: WormEnrichr library Phenotypes WormBase 2018
Set type: genes associated with a phenotype

Genes (27):
kel-8, capg-1, cdc-14, C17G10.13, rack-1, bir-1, dpy-28, syx-4, cdc-25.1, cpg-1, M03D4.4, ppfr-1, gsp-2, dhc-1, fbxa-6, dpy-26, pes-7, cdk-1, air-2, gna-2, chs-1, unc-45, K06A5.2, cpg-2, sep-1,
npr-30, zen-4
